Organism: Xenopus tropicalis
Source: Gene Ontology annotations
Aspect: biological process
Evidence codes: ISS sequence or structural similarity

Genes annotated directly (3):
- naa20 (N(alpha)-acetyltransferase 20, NatB catalytic subunit): acts upstream of or within, ISS
- naa50 (N(alpha)-acetyltransferase 50, NatE catalytic subunit): acts upstream of or within, ISS
- naa60 (N(alpha)-acetyltransferase 60, NatF catalytic subunit): acts upstream of or within, ISS

GO term: N-terminal protein amino acid acetylation
The acetylation of the N-terminal amino acid of proteins.
Identifier: GO:0006474
Parent terms: is a protein acetylation; is a N-terminal protein amino acid modification; is a protein maturation
Child terms with annotated genes: N-terminal peptidyl-aspartic acid acetylation (1); N-terminal peptidyl-glutamine acetylation (1); N-terminal peptidyl-methionine acetylation (1); N-terminal peptidyl-glutamic acid acetylation (1)
